Pyrrhocoris apterus: curated Gene Ontology annotations
Source: UniProt-GOA
Evidence codes: HDA high-throughput direct assay; ISS sequence or structural similarity

extracellular region (cellular component, GO:0005576)
- P86597 (Tachykinin-related peptide 4): located in, HDA PMID:19084564
- P86555 (Allatotropin-related peptide): located in, ISS
- P86595 (Tachykinin-related peptide 2): located in, HDA PMID:19084564
- P86594 (Tachykinin-related peptide 1): located in, HDA PMID:19084564
- P86596 (Tachykinin-related peptide 3): located in, HDA PMID:19084564
- P86598 (Tachykinin-related peptide 5): located in, HDA PMID:19084564
- P86593 (Tachykinin-related peptide 6): located in, HDA PMID:19084564
